Disease: Charcot-Marie-Tooth disease axonal type 2N
Species: Mus musculus
Database: Alliance of Genome Resources disease annotations
Description: A Charcot-Marie-Tooth disease type 2 that has material basis in heterozygous mutation in the AARS gene on chromosome 16q21.
Identifier: DOID:0110177
Synonyms: autosomal dominant Charcot-Marie-Tooth disease type 2N; axonal Charcot-Marie-Tooth disease, autosomal dominant, type 2N; axonal Charcot-Marie-Tooth neuropathy, type 2N; CMT2N
Parent terms: is a Charcot-Marie-Tooth disease type 2; is a autosomal dominant disease
Evidence codes: IEA electronic annotation

Associated genes (1):
- Aars1 (alanyl-tRNA synthetase 1): implicated via orthology, IEA based on AARS1 (Hsa)
